Organism: Homo sapiens
Source: DSigDB
Evidence: PubChem bioassay activity

Targets (2):
- ATAD5 (ATPase family AAA domain containing 5): Potency 0.0354 uM; Potency 0.0792 uM
- TDP1 (tyrosyl-DNA phosphodiesterase 1): Potency 0.1636 uM; Potency 0.1773 uM; Potency 0.206 uM; Potency 0.2232 uM

Compound: valinomycin
